Organism: Homo sapiens
Source: miEAA, NPInter mature

microRNAs (6):
- hsa-miR-181b-3p
- hsa-miR-223-3p
- hsa-miR-224-5p
- hsa-miR-324-3p
- hsa-miR-369-3p
- hsa-miR-4262

microRNA set: RP11-165D7.3
